# spondylometaphyseal dysplasia Megarbane-Dagher-Melike type

Organism: Danio rerio
Source: Alliance of Genome Resources disease annotations
Evidence codes: IEA electronic annotation

A spondylometaphyseal dysplasia that has material basis in homozygous or compound heterozygous mutation in the PAM16 gene on chromosome 16p13.3.

Associated genes (1):
- pam16 (presequence translocase associated motor 16): implicated via orthology, IEA based on PAM16 (Hsa)

Identifier: DOID:0112304
Synonyms: Chondrodysplasia, Megarbane-Dagher-Melki Type; Megarbane-Dagher-Melike type chondrodysplasia; Megarbane-Dagher-Melki type of spondylometaphyseal dysplasia; PAM16-RELATED CONDITION; SMDMDM; spondylometaphyseal dysplasia, Megarbane-Dagher-Melki type
Parent terms: is a autosomal recessive disease; is a spondylometaphyseal dysplasia; is a Facies; is a Multiple Abnormalities; is a Dwarfism; is a Developmental Disabilities
